Microlissencephaly
Homo sapiens, Human Phenotype Ontology gene annotations

Severe microcephaly and lissencephaly with granular surfaces with immature cortical plate, reduced in thickness, with focal polymicrogyria and immature small neurons with rare processes, intermingled with a considerable number of glial elements.

Identifier: HP:0045028
Synonyms: Lissencephaly type III; Type 3 lissencephaly; Type III lissencephaly
Parent terms: is a Lissencephaly

Genes with this phenotype in their diseases (6):
- RELN (reelin): Lissencephaly syndrome, Norman-Roberts type (ORPHA:89844, very frequent)
- RNU4ATAC (RNA, U4atac small nuclear): microcephalic osteodysplastic primordial dwarfism type I (OMIM:210710, 1/10)
- CIT (citron rho-interacting serine/threonine kinase): microcephaly 17, primary, autosomal recessive (OMIM:617090)
- NDE1 (nudE neurodevelopment protein 1): Lissencephaly syndrome, Norman-Roberts type (ORPHA:89844, very frequent)
- KATNB1 (katanin regulatory subunit B1): lissencephaly 6 with microcephaly (OMIM:616212); Lissencephaly syndrome, Norman-Roberts type (ORPHA:89844, very frequent)
- KIF14 (kinesin family member 14): microcephaly 20, primary, autosomal recessive (OMIM:617914, 1/8)
